Disease: microcephaly, short stature, and limb abnormalities
Species: Caenorhabditis elegans
Database: Alliance of Genome Resources disease annotations
Description: An osteochondrodysplasia that is characterized by intrauterine growth retardation, microcephaly, variable short stature, and limb abnormalities mainly affecting the upper limb and radial ray and that has material basis in homozygous or compound heterozygous mutation in the DONSON gene on chromosome 21q22. Biallelic mutation in the DONSON gene can also cause microcephaly-micromelia syndrome, a more severe disorder that usually results in intrauterine or perinatal death.
Identifier: DOID:0081431
Synonyms: DONSON-related microcephaly-short stature-limb abnormalities spectrum; MISSLA
Parent terms: is a autosomal recessive disease; is a osteochondrodysplasia; is a Musculoskeletal Abnormalities
Evidence codes: IEA electronic annotation

Associated genes (1):
- dnsn-1 (Downstream Neighbor of SoN homolog): implicated via orthology, IEA based on DONSON (Hsa)
